Trachoma
Homo sapiens, DisGeNET, all sources

UMLS: C0040592
Class: Disease or Syndrome

Score below 0.1, mostly text-mined (39):
- TNF (tumor necrosis factor)
- IL1B (interleukin 1 beta)
- IL10 (interleukin 10)
- FBXW7 (F-box and WD repeat domain containing 7)
- CRP (C-reactive protein)
- SEPTIN1 (septin 1)
- HLA-A (major histocompatibility complex, class I, A)
- HLA-B (major histocompatibility complex, class I, B)
- HLA-C (major histocompatibility complex, class I, C)
- HLA-DRB1 (major histocompatibility complex, class II, DR beta 1)
- HP (haptoglobin)
- IL1A (interleukin 1 alpha)
- IL1RN (interleukin 1 receptor antagonist)
- IL4 (interleukin 4)
- IL6 (interleukin 6)
- CXCL8 (C-X-C motif chemokine ligand 8)
- IL10RA (interleukin 10 receptor subunit alpha)
- IL13RA1 (interleukin 13 receptor subunit alpha 1)
- IL13RA2 (interleukin 13 receptor subunit alpha 2)
- IL15 (interleukin 15)
- IL17A (interleukin 17A)
- KIR2DL2 (killer cell immunoglobulin like receptor, two Ig domains and long cytoplasmic tail 2)
- KIR2DL3 (killer cell immunoglobulin like receptor, two Ig domains and long cytoplasmic tail 3)
- KLRC2 (killer cell lectin like receptor C2)
- MMP9 (matrix metallopeptidase 9)
- MSMB (microseminoprotein beta)
- MST1 (macrophage stimulating 1)
- CCL2 (C-C motif chemokine ligand 2)
- IL18R1 (interleukin 18 receptor 1)
- EBI3 (Epstein-Barr virus induced 3)
- LYVE1 (lymphatic vessel endothelial hyaluronan receptor 1)
- FOXP3 (forkhead box P3)
- TMPRSS13 (transmembrane serine protease 13)
- LMLN (leishmanolysin like peptidase)
- RBM45 (RNA binding motif protein 45)
- OR10A4 (olfactory receptor family 10 subfamily A member 4)
- MIR155 (microRNA 155)
- MIR184 (microRNA 184)
- MIR147B (microRNA 147b)
